GO0032740 positive regulation of interleukin 17 production
Homo sapiens, miEAA, miRWalk GO mature

microRNAs (11):
hsa-miR-633, hsa-miR-346, hsa-miR-203a-3p, hsa-miR-744-5p, hsa-miR-24-3p, hsa-miR-21-5p, hsa-miR-192-5p, hsa-miR-215-5p, hsa-miR-181c-5p, hsa-miR-484, hsa-miR-155-5p
